# SP9 (Sp9 transcription factor)

Organism: Homo sapiens
Source: ChEA3 tissue library, colon
Content: genes co-expressed with the factor in samples of this tissue

Co-expressed genes (300):
LHX1, NXF2, DLX5, NXF2B, CALML3, SCGB1D2, OBP2B, CPLX2, KRT6A, AC012512.1, H2BC14, CPSF4L, TENT5D, NKD1, RP11-627D16.2, AC023347.2, RP11-432M8.21, CA8, H3C11, DLGAP1, OBP2A, AC119403.1, LHFPL1, PRDM13, HES6,
FGF19, H1-9P, RP11-432M8.19, RP1-81D8.4, INHBB, KREMEN1, H4C14, H2AC16, CYCSP6, H3C12, NME1P1, RP11-315O8.1, POU3F2, FGF20, SPANXC, ASPSCR1, CHRNB2, GABRA3, SERF1AP1, RAP2A, HORMAD1, HTR2C, MYCN, AQP4, FZD1,
RP5-1059H15.1, ATP6V0A4, ALK, BEX5, DNAH9, SCG2, CBY2, PCDHA3, HMGN1P16, ADAMTS18, CILK1, CCT5, NUF2, C1GALT1C1L, CNTN1, RP11-293G6__B.8, H2AC14, FOXI1, GSX1, TOP2A, ACP4, H4C13, IBSP, PPP2R2C, SOX2,
SOX14, H3C13, HJURP, AC074290.1, NKX2-1, KCNH8, H1-5, RPL7AP28, MORC1, H2AC15, H2BC10, DACT1, SPAG5, NUP155, GNG4, H1-3, SNRPGP1, RASL11B, TRIP13, DNMT3B, DHFRP1, MYT1, GPR155, H2BC21, TARS1,
SP5, RP11-51L5.3, PCDHB3, SH3BP4, CEP72, CNTNAP5, OXGR1, H2BC26, GMCL1P2, HMX3, H3C15, H3C14, IGFL1, TYRP1, CXorf51B, COPS8, XRCC5, PERP, SRPK2, TSPAN5, ID4, DHFR, MASTL, CST9LP2, MALT1,
MYL6BP1, LPA, HDGFP1, MSL3B, H2AC20, MSH6, CDK1, SYT4, TMPRSS5, MEPE, H2AC21, DSC3, DEFA11P, KIF20A, WDR72, WIF1, CARS1P2, MTND5P40, CNOT9, RP11-381E24.4, UCK2, MTUS2, VWA2, DMRTA2, IQCH,
SLC2A12, ADRA2C, BARD1, KRT75, GRM8, RPL39P6, RP11-672A2.7, CCT3, NKD2, H2AC18, DTYMK, CIT, TNFRSF19, PIMREG, SKP2, TMEM198, PTTG1, PTHLH, MTMR12, H2BC8, ZIC1, RP3-344J20.1, PCDHGB1, HSDL1, LYZL2,
RPS3AP23, MCM10, MKRN3, ZWINT, RP11-51E20.1, PRB3, CCNA2, SPDL1, KCNJ9, FSTL5, SET, POGK, DLL3, C5orf46, RP11-676B18.2, H2BC18, CTA-444M12.3, UNC13A, KPNA2, AC020550.7, SKA2, GMPR, ERMN, RP11-70K10.2, ILF2,
HDLBP, GJB1, MEST, PTMA, RPS3AP3, FOXQ1, AC016717.1, H4C10P, CANX, KIF4A, ESRRG, HAX1, BUB1, MYO10, UBE2S, HMGN1P12, MRPL9, CDC6, OPRD1, RP11-471M2.4, BMS1P10, DCLRE1A, CCDC43, FAM204A, DSG1,
SEBOX, ASB9, DRD2, FIRRM, DARS2, SH3GL2, TSN, ARTN, CACYBP, SP4, H2AC4, UBA2, WNT10A, H2AC8, H4C4, FZD10, BNIP3P6, RPL37A, H2BC1, ISM2, LIN7A, RBM8A, THOC3, HASPIN, CDCA2,
HDGF, CNTN5, GINS2, CTD-2104P17.1, UTP20, PWWP3B, TUBA1B, AC074338.5, RPL6P5, CTB-1144G6.5, ADAMTS20, AC018641.7, ABCB6, CKAP5, HBS1L, BZW1, AMOT, TMEM237, KPNB1, KCNQ5, ISOC1, LIG3, FMO6P, RPRD1A, KANK4,
PGBD1, OFCC1, CDK6, NCAPG, DTL, DLX6, RP11-173M1.5, FAM222A, RPE, RP5-991C6.2, USP39, ICE1, RUMY4, RHOBTB3, SUMO1, MAD2L1, GPR37, TTK, ZNF503, CCT7, SCG3, EIF4A1, PSMD6, STMN3, EME1
